# sensory system development (GO:0048880)

Organism: Mus musculus
Source: miEAA, GO Annotations indirect mature

microRNAs (3):
- mmu-miR-290a-5p
- mmu-miR-292a-5p
- mmu-miR-692
